# Ovarian Neoplasms

Organism: Homo sapiens
Source: Enrichr library PhenGenI Association 2021
Set type: genes mapped to variants associated with a trait
Resource: https://www.ncbi.nlm.nih.gov/gap/phegeni

Genes (81):
- TERT (telomerase reverse transcriptase)
- ZBTB18 (zinc finger and BTB domain containing 18)
- MIR3164 (microRNA 3164)
- FRAS1 (Fraser extracellular matrix complex subunit 1)
- MTX1 (metaxin 1)
- MYEOV (myeloma overexpressed)
- TIPARP (TCDD inducible poly(ADP-ribose) polymerase)
- XPOTP1 (exportin for tRNA pseudogene 1)
- NAMPTP1 (nicotinamide phosphoribosyltransferase pseudogene 1)
- ERVFRD-3 (endogenous retrovirus group FRD member 3)
- RPL17P25 (ribosomal protein L17 pseudogene 25)
- CHMP4C (charged multivesicular body protein 4C)
- SURF6 (surfeit 6)
- TIAL1 (TIA1 cytotoxic granule associated RNA binding protein like 1)
- MIR3169 (microRNA 3169)
- CTIF (cap binding complex dependent translation initiation factor)
- MKNK2P1 (MAP kinase interacting serine/threonine kinase 2 pseudogene 1)
- SNCAIP-AS3 (SNCAIP antisense RNA 3)
- MXRA8 (matrix remodeling associated 8)
- SNCAIP (synuclein alpha interacting protein)
- RALY (RALY heterogeneous nuclear ribonucleoprotein)
- KRT8 (keratin 8)
- RPL12P36 (ribosomal protein L12 pseudogene 36)
- LINC00977 (long independently transcribed non-coding RNA 977)
- RAD23BP2 (RAD23B pseudogene 2)
- RPL21P51 (ribosomal protein L21 pseudogene 51)
- MIR4693 (microRNA 4693)
- RPL26P19 (ribosomal protein L26 pseudogene 19)
- SH2B3 (SH2B adaptor protein 3)
- EYS (EGF-like photoreceptor maintenance factor)
- FGFR2 (fibroblast growth factor receptor 2)
- GBA1LP (glucosylceramidase beta 1 like, pseudogene)
- MECOM (MDS1 and EVI1 complex locus)
- PCDH20 (protocadherin 20)
- PLEKHM1 (pleckstrin homology and RUN domain containing M1)
- SRGAP1 (SLIT-ROBO Rho GTPase activating protein 1)
- MTND1P36 (MT-ND1 pseudogene 36)
- MIR4418 (microRNA 4418)
- RPL36AP40 (ribosomal protein L36a pseudogene 40)
- HAGLROS (HAGLR opposite strand lncRNA)
- SYNPO2 (synaptopodin 2)
- MIR6808 (microRNA 6808)
- ZNF731P (zinc finger protein 731, pseudogene)
- COL15A1 (collagen type XV alpha 1 chain)
- BRAP (BRCA1 associated protein)
- BRCA2 (BRCA2 DNA repair associated)
- RAD1P1 (RAD1 pseudogene 1)
- LSM1P1 (LSM1 pseudogene 1)
- RAD51B (RAD51 paralog B)
- CDKN2A-AS1 (CDKN2A antisense RNA 1)
- MLLT10 (MLLT10 histone lysine methyltransferase DOT1L cofactor)
- HNF1B (HNF1 homeobox B)
- TENT5A (terminal nucleotidyltransferase 5A)
- ABO (ABO, alpha 1-3-N-acetylgalactosaminyltransferase and alpha 1-3-galactosyltransferase)
- WNT4 (Wnt family member 4)
- SEMA3A (semaphorin 3A)
- RPL31P42 (ribosomal protein L31 pseudogene 42)
- LINC00824 (long independently transcribed non-coding RNA 824)
- RPS2P1 (ribosomal protein S2 pseudogene 1)
- ATXN2 (ataxin 2)
- RPL21P43 (ribosomal protein L21 pseudogene 43)
- BABAM2 (BRISC and BRCA1 A complex member 2)
- SPMIP3 (sperm microtubule inner protein 3)
- SLC9A9 (solute carrier family 9 member A9)
- BABAM1 (BRISC and BRCA1 A complex member 1)
- NSF (N-ethylmaleimide sensitive factor, vesicle fusing ATPase)
- FAM218A (family with sequence similarity 218 member A)
- MIR3916 (microRNA 3916)
- CDKN2B-AS1 (CDKN2B and CDKN2A antisense cis and trans regulatory RNA 1)
- HAGLR (HOXD antisense growth-associated long non-coding RNA)
- RSPO1 (R-spondin 1)
- KCNH1 (potassium voltage-gated channel subfamily H member 1)
- NEK10 (NIMA related kinase 10)
- LUZP2 (leucine zipper protein 2)
- SKAP1 (src kinase associated phosphoprotein 1)
- FRY (FRY microtubule binding protein)
- BRIP1 (BRCA1 interacting DNA helicase 1)
- BOD1L1 (biorientation of chromosomes in cell division 1 like 1)
- RPS27P27 (ribosomal protein S27 pseudogene 27)
- ANKLE1 (ankyrin repeat and LEM domain containing 1)
- MAP3K1 (mitogen-activated protein kinase kinase kinase 1)
